GO term: tRNA (guanine(6)-N2)-methyltransferase activity
Species: Homo sapiens
Database: Gene Ontology annotations
Description: Catalysis of the reaction: guanosine(6) in tRNA + S-adenosyl-L-methionine = H+ + N(2)-methylguanosine(6) in tRNA + S-adenosyl-L-homocysteine.
Identifier: GO:0160117
Synonyms: m(2)G6 methyltransferase; methyltransferase Trm14
Parent terms: is a N-methyltransferase activity; is a tRNA (guanine) methyltransferase activity
Aspect: molecular function
Evidence codes: IDA direct assay; IEA electronic annotation; IMP mutant phenotype

Genes annotated directly (1):
- THUMPD3 (THUMP domain 3 tRNA guanosine methyltransferase): enables, IMP PMID:34669960; IDA PMID:37283053; IEA
